# eye pigment biosynthetic process

Organism: Drosophila melanogaster
Source: Gene Ontology annotations
Aspect: biological process
Evidence codes: IDA direct assay; IEP expression pattern; IGI genetic interaction; IMP mutant phenotype; TAS traceable author statement

The chemical reactions and pathways resulting in the formation of eye pigments, any general or particular coloring matter in living organisms, found or utilized in the eye.

Genes annotated directly (9):
- p (pink): involved in, IMP PMID:9714595
- cl (clot): involved in, IMP PMID:12589444
- se (sepia): involved in, IGI with se PMID:16712527
- or (orange): involved in, TAS PMID:10954086
- rb (ruby): involved in, TAS PMID:10954086
- DhpD (Dihydropterin deaminase): involved in, IMP PMID:19567870
- pr (purple): involved in, IMP PMID:412253
- g (garnet): involved in, IEP PMID:10659786; IMP PMID:9303295
- Hn (Henna): involved in, IDA

Further genes annotated to more specific terms (18):
alpha-Man-IIa, alpha-Man-IIb, cd, cn, Cnx99A, EMC3, fdl, Hexo1, ninaA, ninaB, ninaD, PAPLA1, pinta, rdhB, roh, santa-maria, v, Xport-A

Identifier: GO:0006726
Synonyms: eye pigment anabolism; eye pigment biosynthesis; eye pigment formation; eye pigment synthesis
Parent terms: is a eye pigment metabolic process; is a pigment biosynthetic process
Child terms with annotated genes: ommochrome biosynthetic process (3); rhodopsin biosynthetic process (15)
